ribosome biogenesis
Arabidopsis thaliana, Gene Ontology annotations

A cellular process that results in the biosynthesis of constituent macromolecules, assembly, and arrangement of constituent parts of ribosome subunits; includes transport to the sites of protein synthesis.

Identifier: GO:0042254
Synonyms: ribosome biogenesis and assembly
Parent terms: is a ribonucleoprotein complex biogenesis
Child terms with annotated genes: ribosomal subunit export from nucleus (16); rRNA processing (258); ribosome assembly (40); ribosomal large subunit biogenesis (79); ribosomal small subunit biogenesis (77)
Aspect: biological process
Evidence codes: IBA biological aspect of ancestor; IDA direct assay; IEA electronic annotation; IGI genetic interaction; IMP mutant phenotype; ISS sequence or structural similarity; TAS traceable author statement

Genes annotated directly (20):
- AT1G08410 (P-loop containing nucleoside triphosphate hydrolases superfamily protein): acts upstream of or within, IMP PMID:25319368
- AT2G01640 (ribosome biogenesis protein): involved in, IMP PMID:33793900
- AT2G40430 (Nop53 protein): acts upstream of or within, IMP PMID:32913045
- AT3G49645 (FAD-binding protein): involved in, IMP PMID:40775240
- AT4G34730 (ribosome-binding factor A family protein): acts upstream of or within, IMP PMID:24214533 | involved in, IBA
- AT5G07950 (uncharacterized protein): involved in, IMP PMID:40775240
- AT5G43822 (Pentatricopeptide repeat (PPR) superfamily protein): involved in, IMP PMID:40775240
- AT5G46580 (pentatricopeptide (PPR) repeat-containing protein): acts upstream of or within, IMP PMID:26800847
- AT5G66470 (GTP-binding protein Era-like protein): involved in, ISS
- ATARCA (Transducin/WD40 repeat-like superfamily protein): acts upstream of or within, IGI with RACK1B_AT PMID:21098678
- AtNug2 (GTP-binding family protein): acts upstream of or within, IDA PMID:21205822
- emb1138 (DEAD box RNA helicase (RH3)): involved in, IMP PMID:22576849; IBA
- La1 (La protein 1): acts upstream of or within, IMP PMID:17459889
- LARP1a (LA RNA-binding protein): involved in, IMP PMID:33054972
- NAF1 (nuclear assembly factor 1): involved in, IEA; IBA
- NUC-L1 (nucleolin like 1): acts upstream of or within, TAS PMID:17286797
- PAC (pale cress protein (PAC)): acts upstream of or within, IMP PMID:28805278
- RACK1B_AT (receptor for activated C kinase 1B): acts upstream of or within, IGI with ATARCA PMID:21098678
- SNOR105 (ncRNA): acts upstream of or within, TAS PMID:12477388
- SNOR108 (ncRNA): acts upstream of or within, TAS PMID:12477388

Genes annotated directly: involved in, IEA (23):
- AT3G62870 (Ribosomal protein L7Ae/L30e/S12e/Gadd45 family protein)
- AT3G03920 (H/ACA ribonucleoprotein complex, subunit Gar1/Naf1 protein)
- AT5G15550 (Transducin/WD40 repeat-like superfamily protein)
- AT5G08420 (RNA-binding KH domain-containing protein)
- AT5G20160 (Ribosomal protein L7Ae/L30e/S12e/Gadd45 family protein)
- AT4G22380 (Ribosomal protein L7Ae/L30e/S12e/Gadd45 family protein)
- AT2G40360 (Transducin/WD40 repeat-like superfamily protein)
- AT1G42440 (pre-rRNA-processing TSR1-like protein)
- EMB2762 (CCAAT-binding factor)
- AT5G15750 (Alpha-L RNA-binding motif/Ribosomal protein S4 family protein)
- AT1G43860 (sequence-specific DNA binding transcription factor)
- AT5G18180 (H/ACA ribonucleoprotein complex, subunit Gar1/Naf1 protein)
- AT4G12600 (Ribosomal protein L7Ae/L30e/S12e/Gadd45 family protein)
- AT2G40010 (Ribosomal protein L10 family protein)
- EMB3113 (Ribosomal protein S5 family protein)
- AT3G09200 (Ribosomal protein L10 family protein)
- NOP10 (nucleolar RNA-binding Nop10p family protein)
- AT5G22100 (RNA cyclase family protein)
- AT1G06720 (P-loop containing nucleoside triphosphate hydrolases superfamily protein)
- AT2G37990 (ribosome biogenesis regulatory protein (RRS1) family protein)
- AT3G11250 (Ribosomal protein L10 family protein)
- AT2G47610 (Ribosomal protein L7Ae/L30e/S12e/Gadd45 family protein)
- AT5G14520 (pescadillo-like protein)

Genes annotated directly: involved in, IBA (6):
- AT2G40700 (P-loop containing nucleoside triphosphate hydrolases superfamily protein)
- PMH2 (putative mitochondrial RNA helicase 2)
- AT2G19540 (Transducin family protein / WD-40 repeat family protein)
- AT4G30150 (Urb2/Npa2 family protein)
- PMH1 (putative mitochondrial RNA helicase 1)
- CDC48C (cell division cycle 48C)

Further genes annotated to more specific terms (294):
AT1G66260 AT1G60000 RFC3 AT5G40310 AT1G71280 SDN2 AT2G11045 AT2G41670 EMB2271 MTR4 AT4G15770 AT5G47930 AT1G04230 AT3G07170 AT5G02610 AT4G02400 AT1G80750 AT5G52490 CP29 AT5G25030 DIM1B POP4 AT3G11510 PUM23 AT3G55750
CP33 AT1G67460 AT5G51140 EMB2730 POP1 rps4 NMD3 AT5G18380 AT2G32415 AT1G12244 AT5G43720 FIB1 AT2G36160 AT5G03850 EMB1687 AT2G31150 DIM1A AT2G07734 AT1G50920 LSM6B AT3G12930 AT1G76050 AT1G55140 AT3G01160 XRN2
AT3G57940 EMB269 AT5G46420 AT3G24080 AT2G01250 AT3G02560 SDN1 AT3G53890 AT1G67120 AT1G15250 EMB2788 AT3G23620 SWA1 AT2G45710 AT3G11964 AT5G11240 AT1G06560 AT1G12650 AT4G27090 RH39 AT3G28460 EMB3129 RBL AT5G53770 AT5G27700
AT5G38747 AT2G44860 RPS28 AT5G65900 AT1G22270 AT4G21770 AT1G26530 FAS4 AT1G69210 AT3G04230 AT4G17720 AT1G15420 AT2G39670 NOF1 AT5G05450 AT4G04940 CSP41A AT1G23280 AT5G10910 PSRP2 AT4G30990 rpl20 AT3G13580 AT3G19440 AT3G50090
AT4G35370 EDA7 AT1G52930 AT1G01080 RRP45a FZF AT1G74270 AT5G36980 AT5G15200 AT3G06530 AT4G25730 AT1G55800 AT2G39390 AT5G16130 AT5G20600 AT1G72270 OLI2 AT3G61111 AT5G12220 AT3G09500 RBP31 XPO1A AT2G32060 AT3G19630 EDA14
AT4G31420 SVR1 AT5G08180 AT1G71370 AT1G13160 BPG2 LSM6A EMB25 AT5G15520 PPAN AT5G41190 AT5G10070 AT3G10090 RPSAb RS27A AT2G19870 AT1G52300 AT1G31660 AT5G08600 MORF2 RH36 AT5G56060 AT5G02645 RAN-1 AT1G48830
AT5G39850 AT3G22660 AT1G78910 AT1G55790 RAN2 AT1G25260 emb1688 CRB eIF6A AT3G49990 emb2746 AT5G35910 RAN4 AT1G15930 AT3G13740 AT5G54910 eIF6B PDE318 AT3G55170 RNEE/G AT1G60080 FIB2 SDN3 AT5G25800 AT3G02080
AT5G62440 AT3G27970 AT5G48240 AT3G24506 RAN3 AT5G56075 AT5G61170 ATL5 AT1G55803 AT3G15460 AT1G45230 AT4G25550 AT4G40000 AT2G09990 AT1G30960 AT3G16080 AT4G10650 TOZ PWP2 AT3G10530 AT1G29430 AT2G34160 RPS13A STRS1 SAR1
AT1G26550 AT3G51270 SVR3 AT1G67620 AT1G60770 AT4G18900 AT5G61330 YAO XRN3 AT3G52905 AT1G70200 AT3G46630 AT5G13830 AT5G14050 AT2G46230 AT2G48100 AT3G52260 AT1G10490 AT2G19385 CLPR1 AT5G50110 DRH1 RHON1 AT1G12800 NAP57
AT2G17240 CER7 AT1G56345 AT2G44120 AT4G28200 AT1G29250 MEE34 DCL1 DOT2 AT4G31520 AT4G26485 XPO1B MOS7 AT1G10300 P40 AT5G10605 RAP AT5G06360 AT2G18220 AT5G66540 AT5G05210 PFC1 RID3 AT1G07070 AT1G54440
CP31B RPS4 AT5G59460 RPL5B HEN2 AT3G21540 AT3G60770 AT3G52580 AT1G41880 AT2G25870 AT1G77030 RID2 MEE49 AT2G37220 AAK6 RRP4 AT3G28230 AT1G69070 AT5G11010 AT1G78190 AT4G28820 AT4G18905 AT3G09720 AT5G66180 EMB2777
AT1G29320 AT5G26180 CIP111 AT1G60230 AT2G20450 AT5G38720 AT3G18600 AT3G22980 AT5G10620 AT3G57000 AT1G18850 IMP4 AT1G50000 AT3G23700 AT1G54310 AT3G15140 AT3G15080 AT4G26600 CFM3B
